Organism: Homo sapiens
Source: miEAA, GO Annotations indirect mature

microRNAs (11):
hsa-miR-372-3p hsa-miR-146a-5p hsa-miR-302b-3p hsa-miR-124-3p hsa-miR-302d-3p hsa-miR-221-3p hsa-miR-19a-3p hsa-miR-193a-3p hsa-miR-145-5p hsa-miR-125a-3p hsa-miR-146b-5p

microRNA set: ERBB4 signaling pathway (GO:0038130)
